Disease: DIC in newborn
Species: Rattus norvegicus
Database: Rat Genome Database disease ontology annotations
Identifier: DOID:11246
Synonyms: disseminated intravascular coagulation in newborn
Parent terms: is a disseminated intravascular coagulation
Evidence codes: ISO sequence orthology

Genes annotated directly (1):
- F3 (coagulation factor III, tissue factor): ISO PMID:34246626
